# Cerebral abscess

Organism: Homo sapiens
Source: DisGeNET, all sources
Class: Disease or Syndrome

Score below 0.1, mostly text-mined (11):
AQP4, ENG, ICAM1, IL1B, MYD88, CCL2, TLR4, TNF, BCAS3, AZIN2, GADL1

UMLS: C1510428
